Organism: Homo sapiens
Source: ChEA3 tissue library, urinary
Content: genes co-expressed with the factor in samples of this tissue

Co-expressed genes (300):
AGER, UBALD1, B4GALNT4, MIB2, CDH24, HOXD9, ANO8, ARHGAP33, PLA2G4B, HOXC6, DMPK, PRRT2, MMP23B, CLASRP, ATXN7L2, CCDC154, HOXC8, PCBP4, COL9A2, IZUMO4, ADM5, AKAP8L, HOXC5, C20orf96, FGF17,
PABPN1, BGLAP, PTOV1, REC8, ZSCAN1, CTD-2521M24.13, SIX5, HOXB5, ULK1, EGFL8, ATAT1, HEXD, LPAR2, MATCAP1, SRF, SHISA8, RP13-608F4.5, TRPM5, SSBP4, PLPPR3, SCNN1D, SHD, HOXC9, TNFRSF25, FBN3,
RP11-213G2.5, RHPN1, PAX2, GABBR1, MEF2B, UNCX, PCED1A, PRSS50, LRCH4, H2BW2, COL13A1, GNB3, HOXA4, DLG4, IQCN, CACNB1, AL513523.1, AL513523.2, COL11A2, LAG3, GPR173, MAP2K7, CNTFR, NPAS4, MAGED4B,
SPSB3, HOXD10, NTN5, ECEL1, BRSK1, LCAT, GTF2IRD1, PIANP, EVL, ATG4B, SOCS5P2, SYNGAP1, PTMS, PI4KAP2, CRTC1, HOXA5, MRPS21P7, FO538757.1, EBF4, USP42, NLGN2, CACNB3, GAPDHP66, CYTH2, SPPL2B,
ACAP3, TSPOAP1, SMARCD3, ELOBP4, GIGYF1, WHRN, WASH3P, EYA1, TMEM259, THOC6, HOXA2, SHC2, FAM193B, FTH1P6, JUND, ADGRL1, ATN1, WASH2P, UPF3AP3, RFX1, HOXC4, RP11-579O24.1, PACS2, ELAVL4, OR51A7,
RRP7BP, RP11-231C14.4, PLEKHG2, PNKP, RP11-631M6.2, SLC22A17, RNF44, HOXD4, RTL5, NAB2, CDK11A, OR6V1, KMT5C, FAM156B, ST6GALNAC4P1, KCNN1, SOBP, ADAMTS10, DISP3, AC009336.19, INAFM1, NOVA1, RPS15AP6, ANKRD11, CDK10,
LUC7L3, WASH7P, BICRA, CDK3, SIX2, RPS26P11, CEACAM19, YJU2B, DTX3, AC005776.1, ST8SIA2, RP4-669L17.8, C2CD4C, IL11RA, SNRNP70, NNAT, FIZ1, MXD3, ROR2, RCE1, CTC-563A5.4, UNK, IP6K2, ADAMTS13, ERF,
DENND6B, RP11-1212A22.4, NPIPP1, SPACA6, RP11-524C21.1, OR52R1, SLIT1, NR2F1, C1orf159, CROCC, PHF1, SRRT, COL2A1, TSC2, CHRNA7, GDNF, CDH15, RARA, NUP58P1, MEIS3, MAMDC4, AC138969.4, PRR36, HOXA3, BRICD5,
CES5AP1, CENPT, C1QTNF4, FOSL1P1, CASP9, AC139712.2, GGA1, NPIPA1, INTS15, CH17-5A7.1, NPIPB11, SSBP3, PCDHGC3, CTC-281F24.5, CDK11B, PILRB, OR51A3P, MEOX1, CEP164, RP13-395E19.4, DMWD, UCKL1, RP11-261B23.2, YJEFN3, CHTF18,
GAPDHP45, RP11-129O7.2, MEX3A, CYCSP28, EFS, RP1-34B20.19, NPIPA7, MDK, CCNL2, ZNF692, HOXC10, RHOT2, CCT8L1P, ZNF517, UNC5B, SAP25, DCAF15, TCF25, ACIN1, RP5-867C24.1, BAHCC1, LENG8, WASH6P, PI4KAP1, APBB3,
AC083822.2, HOXB6, GLI4, RP11-261B23.1, PLEKHG4B, PPP1R12C, PCDH15, MED25, SMARCA4, RPS20P33, CCDC74B, SAMD11, MSI1, SEMA6C, RP11-2H8.4, PPP2R3B, CDK9, TTC28, DMRT3, CFAP251, CTD-2525I3.8, BMPER, COL9A1, TBKBP1, TRABD2B,
ARHGAP39, FITM1, MYO15B, TRIM45, RP11-129I12.3, RP11-793H13.10, DXO, PDCD7, ZFTRAF1, HGFAC, DNM1, PRKCG, SIN3B, RP11-430K21.2, LUC7L, RHBDL1, TMEM178A, DPYSL4, ZFPM1, RELB, RP11-407N8.4, TMEM240, RBM25, POU5F1P6, KCNH2

Transcription factor: SCX (scleraxis bHLH transcription factor)
